Organism: Caenorhabditis elegans
Source: WormEnrichr library GO Biological Process AutoRIF
Set type: genes linked to the term through PubMed papers that mention both

Genes (34):
F21D5.3, piga-1, flcn-1, rab-5, lgg-1, rme-4, rab-35, hif-1, hsp-16.2, rab-10, lgg-2, fpn-1.1, piki-1, mtm-1, daf-16, age-1, erm-1, sod-3, akt-2, lst-4, pdk-1, arf-6, pigv-1, ctl-1, daf-1,
hsf-1, tbc-10, ced-2, ehbp-1, ced-5, daf-2, akt-1, ced-1, epg-8

Set: phosphatidylinositol metabolic process (GO:0046488)
